# autosomal dominant intellectual developmental disorder 38

Organism: Danio rerio
Source: Alliance of Genome Resources disease annotations
Evidence codes: IEA electronic annotation

An autosomal dominant intellectual developmental disorder that has material basis in an autosomal dominant mutation of the EEF1A2 gene on chromosome 20q13.33.

Associated genes (1):
- eef1a2 (eukaryotic translation elongation factor 1 alpha 2): implicated via orthology, IEA based on EEF1A2 (Hsa), Eef1a2 (Mmu)

Identifier: DOID:0070068
Synonyms: autosomal dominant mental retardation 38; autosomal dominant non-syndromic intellectual disability 38; INTELLECTUAL DISABILITY, AUTOSOMAL DOMINANT 38; MRD38; PRELDS; psychomotor retardation, epilepsy, and language disability syndrome
Parent terms: is a autosomal dominant intellectual developmental disorder
